# adrenergic receptor activity

Organism: Rattus norvegicus
Source: Gene Ontology annotations
Aspect: molecular function
Evidence codes: IEA electronic annotation; ISO sequence orthology; ISS sequence or structural similarity

Combining with epinephrine or norepinephrine and transmitting the signal across the membrane by activating the alpha-subunit of an associated heterotrimeric G-protein complex.

Genes annotated directly (3):
- Adra2a (adrenoceptor alpha 2A): enables, IEA; ISO
- Drd4 (dopamine receptor D4): enables, ISS; ISO
- Adra2b (adrenoceptor alpha 2B): enables, IEA; ISO

Genes annotated directly: enables, IEA (7):
Adrb1, Adra2c, Adra1d, Adrb3, Adra1a, Adrb2, Adra1b

Further genes annotated to more specific terms (1):
Gpr88

Identifier: GO:0004935
Synonyms: adrenoceptor activity
Parent terms: is a G protein-coupled amine receptor activity
Child terms with annotated genes: alpha-adrenergic receptor activity (6); beta-adrenergic receptor activity (4)
